Organism: Drosophila melanogaster
Source: FlyBase gene groups

Members (3):
- Chpf
- Chsy
- Csgalnact

Gene group: Chondroitin synthases (CS)
Identifier: FBgg0001310
Parent terms: subgroup of N-acetylgalactosaminyltransferases (GALNACT)
